TG(20:3n6/22:5(7Z,10Z,13Z,16Z,19Z)/20:4(5Z,8Z,11Z,14Z))
Homo sapiens, Harmonizome dataset HMDB Metabolites of Enzymes

Link: http://www.hmdb.ca/metabolites/HMDB53978
Set type: metabolite
Association: protein-metabolite associations by manual literature curation
Measurement: association by literature curation

Genes (34):
- LIPE (lipase E, hormone sensitive type)
- MTTP (microsomal triglyceride transfer protein)
- MOGAT1 (monoacylglycerol O-acyltransferase 1)
- PNLIPRP1 (pancreatic lipase related protein 1)
- APOA5 (apolipoprotein A5)
- SLC27A1 (solute carrier family 27 member 1)
- APOB (apolipoprotein B)
- APOA4 (apolipoprotein A4)
- CPT1A (carnitine palmitoyltransferase 1A)
- CES1 (carboxylesterase 1)
- PNPLA3 (patatin like domain 3, 1-acylglycerol-3-phosphate O-acyltransferase)
- DGAT2 (diacylglycerol O-acyltransferase 2)
- APOE (apolipoprotein E)
- APOC3 (apolipoprotein C3)
- APOA1 (apolipoprotein A1)
- MOGAT3 (monoacylglycerol O-acyltransferase 3)
- LIPG (lipase G, endothelial type)
- PNLIPRP2 (pancreatic lipase related protein 2 (gene/pseudogene))
- LIPC (lipase C, hepatic type)
- CPT1B (carnitine palmitoyltransferase 1B)
- P4HB (prolyl 4-hydroxylase subunit beta)
- DGAT1 (diacylglycerol O-acyltransferase 1)
- MGLL (monoglyceride lipase)
- LIPA (lipase A, lysosomal acid type)
- CETP (cholesteryl ester transfer protein)
- PLB1 (phospholipase B1)
- CEL (carboxyl ester lipase)
- LPL (lipoprotein lipase)
- PNLIP (pancreatic lipase)
- CPT2 (carnitine palmitoyltransferase 2)
- CD36 (CD36 molecule (CD36 blood group))
- MOGAT2 (monoacylglycerol O-acyltransferase 2)
- LIPF (lipase F, gastric type)
- PNPLA4 (patatin like domain 4, phospholipase and triacylglycerol lipase)
